Organism: Mus musculus
Source: DIANA-TarBase v9

Targets supported by HITS-CLIP (2):
- Hyou1 (hypoxia up-regulated 1)
- Nbeal2 (neurobeachin-like 2)

microRNA: mmu-miR-1247-3p
